Category: Metabolism: mitochondria: chaperone
Species: Caenorhabditis elegans
Database: WormCat

Genes (3):
- bcs-1 (Mitochondrial chaperone BCS1)
- C35D10.5 (Ubiquinol-cytochrome c chaperone domain-containing protein)
- eral-1 (GTPase Era, mitochondrial)
